# Microcephaly-hearing loss-facial dysmorphism-intellectual disability syndrome

Organism: Homo sapiens
Source: Orphanet rare diseases and associated genes

Associated genes (1):
- SPOP (speckle type BTB/POZ protein): disease-causing germline mutation(s) (gain of function), PMID:32109420

Identifier: ORPHA:662179
Parent terms: is a Syndrome with microcephaly as a major feature; is a Multiple congenital anomalies/dysmorphic syndrome-intellectual disability; is a Rare syndromic genetic deafness; is a Genetic multiple congenital anomalies/dysmorphic syndrome-intellectual disability
